# Malignant mesenchymal tumor

Organism: Homo sapiens
Source: Enrichr library Rare Diseases GeneRIF ARCHS4 Predictions
Set type: genes associated with a disease
Resource: https://www.ncbi.nlm.nih.gov/gene/about-generif

Genes (200):
ABCC1, ABL1, ACIN1, ACTN1, ACTN4, ACTR2, ADAM9, ADAR, AKT1, ANAPC2, ANKRD52, ANO6, AP3D1, APH1A, ARHGEF11, ARHGEF2, ATP13A3, ATXN1L, ATXN2L, ATXN7L3, B4GALT5, BAG6, BCL9L, BLTP2, CALR,
CARM1, CCAR2, CDC42BPB, CHD4, CHMP4B, CHPF2, CLIC4, CMTR1, CNOT1, CNOT12, CNOT3, CPSF7, CTNNA1, CYFIP1, DCAF15, DENND5A, DHX38, DLST, DNM2, DVL3, ECE1, EEF2, EIF3B, EIF4G1, ELF4,
ERF, ETF1, FAM120A, FAM168B, FBRS, FLII, FLNA, FOSL2, FUBP3, GALNT2, GANAB, GATAD2A, GCN1, GNAI2, GNB1, GPR107, GTF3C1, HCFC1, HDGF, HDLBP, HIRA, HMGXB3, HNRNPL, HNRNPU, HNRNPUL1,
HNRNPUL2-BSCL2, HTT, HUWE1, IGF2R, ILF3, INCENP, INPPL1, INTS1, IPO7, IRAK1, ISY1-RAB43, ITGB1, KDM5C, KHSRP, KIRREL1, KPNB1, LAMC1, LAMP1, LASP1, LMNA, LMNB1, LMNB2, LRP1, LRRC59, MAFG,
MAPKAP1, MAPKAPK2, MGAT1, MLEC, MMP14, MOGS, MSN, MYH9, MYO1C, MYO9B, MYOF, NACC1, NCOR2, NDST1, NFE2L1, NFKB2, NIBAN2, NOP9, NOTCH2, NUP153, OGFR, P4HB, PACSIN2, PATL1, PBX2,
PCNX3, PHRF1, PICALM, PIEZO1, PIP5K1A, PKM, PLCB3, PLEKHM2, PLXNB2, POLR2A, POM121, PPP6R1, PRKCSH, PRPF8, PRRC2A, PTBP1, RAB35, RAD23B, RAPGEF1, REXO1, RNF169, SART1, SBNO2, SCAF1, SDF4,
SEC16A, SEC61A1, SELENON, SENP3, SEPTIN9, SF1, SH3PXD2B, SHC1, SKI, SLC39A7, SLC4A2, SLC7A1, SMG5, SP1, SRCAP, SRRM2, STRN4, SUPT6H, SURF4, SZRD1, TAF15, TAOK2, TCF20, TFE3, TIMP2,
TLN1, TMEM63B, TNIP1, TPD52L2, TPM4, TRAF7, TRAPPC10, TRIM25, TRIM28, TRIO, TRIP12, TRRAP, TTYH3, U2AF2, UBE2Z, UBE3C, UBP1, UBR4, UBTF, UPF1, WDR1, YKT6, ZC3H7B, ZDHHC5, ZFP91
